Gene set: vps-39
Species: Caenorhabditis elegans
Database: WormEnrichr library PPI Hubs BioGRID 2018
Set type: interaction partners of the named gene

Genes (30):
sep-1 arx-1 asah-1 atp-2 calu-2 eef-1G egl-26 F13E6.1 F31A9.2 gad-1 ife-3 let-92 mlc-4 nlr-1 npp-20 pas-3 pbs-5 ptl-1 pygl-1 R166.2 rps-7 skr-9 snr-7 spn-4 sur-6
trp-2 vha-16 vha-9 xpo-1 ZK287.1
